# otic vesicle

Organism: Danio rerio
Source: FishEnrichr library Phenotype GeneRIF Predicted zscore
Set type: genes predicted for the term from their co-expression with genes already linked to it

Genes (61):
tp53, ybx1, itga5, plxnb2a.1, wls, ddx39ab, dkc1, mych, smo, nppb, rab11a, tnnt2a, pnn, asb11, pou5f3, ezh2, snai1a, ror2, tdgf1, vrtn, id1, amotl2a, rock2a, fbl, elavl1a,
gpc4, sae1, nusap1, ncaph, nipblb, ssrp1a, gata6, kri1, apela, bms1, ccnd1, tbx16, lfng, hdac1, hspb1, ryk, yap1, rbmx, slc43a1a, stm, akap12b, fgf3, arf1, sfrp1a, dvl2,
mapk14a, esco2, vox, fzd7b, etv4, ehd1b, ddx27, cxcr4a, snu13b, rac1a, ajuba
